# abnormal hyoid bone greater horn morphology

Organism: Mus musculus
Source: Mouse Genome Informatics, Mammalian Phenotype annotations of single-gene genotypes

any structural anomaly of the larger and more lateral of the paired processes on either side of the hyoid bone

Genes whose perturbation gives this phenotype (6):
- Dlx5 (distal-less homeobox 5): Dlx5<tm1Levi>/Dlx5<tm1Levi> PMID:10433909
- Hoxa3 (homeobox A3): Hoxa3<tm1Mrc>/Hoxa3<tm1Mrc> PMID:20498049; Hoxa3<tm1Mrc>/Hoxa3<tm2Nrm> PMID:20498049; Hoxa3<tm2Nrm>/Hoxa3<tm2Nrm> PMID:20498049; 2 more
- Mafb (MAF bZIP transcription factor B): Mafb<kr>/Mafb<kr> PMID:8100767
- Ssr2 (signal sequence receptor, beta): Ssr2<tm1b(EUCOMM)Wtsi>/Ssr2<tm1b(EUCOMM)Wtsi>
- Pax9 (paired box 9): Pax9<tm1Rbal>/Pax9<tm1Rbal> PMID:34615475
- Six1 (sine oculis-related homeobox 1): Six1<tm1Mair>/Six1<tm1Mair> PMID:12834866

Further genes annotated to more specific terms (1):
- Zic3 (zinc finger protein of the cerebellum 3)

Identifier: MP:0009913
Synonyms: abnormal hyoid bone greater cornu morphology; abnormal hyoid bone superior horn morphology; abnormal hyoid bone upper horn morphology
Parent terms: is a abnormal hyoid bone morphology
Child terms with annotated genes: absent hyoid bone greater horns (1)
